Organism: Homo sapiens
Source: miEAA, Cellular miRNAome Highly expressed mature

microRNAs (8):
- hsa-miR-100-5p
- hsa-miR-10a-5p
- hsa-miR-22-3p
- hsa-miR-125b-5p
- hsa-miR-21-5p
- hsa-miR-27a-3p
- hsa-miR-99b-5p
- hsa-let-7a-5p

microRNA set: Highly expressed in Smooth muscle cell internal thoracic
